# Variola virus hypothetical protein (gene: A43R)

Organism: Homo sapiens
Source: Enrichr library Virus-Host PPI P-HIPSTer 2020
Set type: human proteins that interact, or are predicted to interact, with a virus or viral protein
Resource: http://phipster.org/

Genes (30):
- EP300 (EP300 lysine acetyltransferase)
- VHL (von Hippel-Lindau tumor suppressor)
- SRC (SRC proto-oncogene, non-receptor tyrosine kinase)
- CSNK2A1 (casein kinase 2 alpha 1)
- ATM (ATM serine/threonine kinase)
- YWHAG (tyrosine 3-monooxygenase/tryptophan 5-monooxygenase activation protein gamma)
- GRB2 (growth factor receptor bound protein 2)
- EZR (ezrin)
- UBC (ubiquitin C)
- SUMO2 (small ubiquitin like modifier 2)
- STAT3 (signal transducer and activator of transcription 3)
- MSN (moesin)
- STAT1 (signal transducer and activator of transcription 1)
- YWHAE (tyrosine 3-monooxygenase/tryptophan 5-monooxygenase activation protein epsilon)
- TRIM28 (tripartite motif containing 28)
- UBD (ubiquitin like modifier D)
- SQSTM1 (sequestosome 1)
- YWHAZ (tyrosine 3-monooxygenase/tryptophan 5-monooxygenase activation protein zeta)
- SFN (stratifin)
- PRKAA1 (protein kinase AMP-activated catalytic subunit alpha 1)
- FN1 (fibronectin 1)
- ARHGEF4 (Rho guanine nucleotide exchange factor 4)
- YWHAH (tyrosine 3-monooxygenase/tryptophan 5-monooxygenase activation protein eta)
- EGFR (epidermal growth factor receptor)
- GSK3B (glycogen synthase kinase 3 beta)
- YWHAB (tyrosine 3-monooxygenase/tryptophan 5-monooxygenase activation protein beta)
- YWHAQ (tyrosine 3-monooxygenase/tryptophan 5-monooxygenase activation protein theta)
- CDK2 (cyclin dependent kinase 2)
- VCAM1 (vascular cell adhesion molecule 1)
- BAG3 (BAG cochaperone 3)
